Phenotype: actin filament
Species: Drosophila melanogaster
Database: FlyBase phenotype annotations (phenotypic class, or the anatomical structure affected)

Genes whose perturbation gives this phenotype (51):
- Actn (alpha actinin): Actn<8> (somatic clone) PMID:17008069; Actn<14> (somatic clone) PMID:17008069
- btl::Egfr: btl::Egfr<λ.UAS> PMID:17008069
- SCAR (SCAR): SCAR<k13811> (embryonic stage 4, germline clone, non-rescuable maternal effect) PMID:11854309
- Pen (Pendulin): Pen<D14> PMID:12435357
- ctp (cut up): ctp<DIIA82> PMID:15829565; ctp<ins1> PMID:15829565; ctp<exc39> PMID:15829565
- BRWD3 (BRWD3): BRWD3<s5349> PMID:25666827
- Lar (Leukocyte-antigen-related-like): Lar<5.5> (somatic clone, cell non-autonomous) PMID:11553324
- Src64B (Src oncogene at 64B): Src64B<Δ17> PMID:11854310; Src64B<Δ17> PMID:15979065; Src64B<Δ17> (embryonic stage 5) PMID:14736750
- Pif1A (PFTAIRE-interacting factor 1A): Pif1A<Z3-5009> (spermatogenesis) PMID:35328431
- ena (enabled): ena<23> (germ-line clone) PMID:19576200; ena<210> (germ-line clone) PMID:19576200; ena<46> (germ-line clone) PMID:19576200
- tsr (twinstar): tsr<ntf> (heat sensitive) PMID:11175754
- pnut (peanut): pnut<rN498> (embryonic stage, germline clone) PMID:10982405
- shg (shotgun): shg<g317> (embryonic stage) PMID:27831494
- alpha-Cat (alpha Catenin): α-Cat<2049> (embryonic stage) PMID:27831494; α-Cat<421> (embryonic stage) PMID:27831494
- ssh (slingshot): ssh<1-11> (cell autonomous, ectopic, somatic clone) PMID:11832213
- shi (shibire): shi<2> (conditional ts) PMID:15829565; shi<1> (conditional ts) PMID:15829565
- qua (quail): qua<1> PMID:15454267; qua<1> PMID:17492752
- kel (kelch): kel<DE1> PMID:15979065; kel<Y627A.otu> PMID:11854310
- spoon (spoonbill): spoon<1> PMID:17492752
- swa (swallow): swa<6> PMID:12070614; swa<1> PMID:12070614; swa<unspecified> PMID:12070614; 1 more
- msn (misshapen): msn<172> (somatic clone) PMID:22413091
- Vrp1 (Verprolin 1): Vrp1<S1946> PMID:17419995
- Arpc1 (Actin-related protein 2/3 complex, subunit 1): Arpc1<R337st> (embryonic stage 4, germline clone, non-rescuable maternal effect) PMID:11854309; Arpc1<Q25sd> (germ-line clone) PMID:11854308; Arpc1<R337st> (germline clone) PMID:12007413
- trc (tricornered): trc<K23> (somatic clone) PMID:22413091
- sn (singed): sn<X2> PMID:15454267
- mwh (multiple wing hairs): mwh<1> PMID:18701542
- rhea (rhea): rhea<unspecified> (somatic clone) PMID:15852002
- dia (diaphanous): dia<5> PMID:19531358; dia<5> (embryonic stage, germline clone) PMID:10751177
- Btk (Bruton tyrosine kinase): Btk<k00206> (germline clone) PMID:15979065; Btk<k00206> (embryonic stage 5, germline clone, maternal effect) PMID:14736750
- WASp (WASp): WASp<3> (somatic clone) PMID:14744998
- twf (twinfilin): twf<EP3701> PMID:11724820
- capu (cappuccino): capu<1> PMID:24089467
- kug (kugelei): kug<58D> PMID:26972006; kug<58D> PMID:19906848
- sktl (skittles): sktl<2.3> (germ-line clone) PMID:18948416
- Ppcs (Phosphopantothenoylcysteine synthetase): Ppcs<1> PMID:18759961
- Trl (Trithorax-like): Trl<R85>
- Parp1 (Poly-(ADP-ribose) polymerase 1): Parp1<GMR.PU> PMID:11744702; Parp1<hs.PU> (conditional ts) PMID:11744702
- Vps28 (Vacuolar protein sorting 28): Vps28<A2> (somatic clone) PMID:19571114
- Abl (Abl tyrosine kinase): Abl<4> (germ-line clone) PMID:19576200
- arm (armadillo): arm<4> PMID:8269848
- Dg (Dystroglycan): Dg<O86> (pupal stage, somatic clone) PMID:21943192
- mys (myospheroid): mys<968> (somatic clone) PMID:11553324
- fry (furry): fry<O31> (somatic clone) PMID:22413091
- Cdc42 (Cell division cycle 42): Cdc42<2> (somatic clone) PMID:14744998
- Ser (Serrate): Ser<RX82> PMID:12798300
- lilli (lilliputian): lilli<XS575> (embryonic stage, germline clone) PMID:11171404
- Bsb (Blunt short bristle): Bsb<2> PMID:12070612
- bif (bifocal): bif<R47> PMID:11238949
- chic (chickadee): chic<221> (somatic clone) PMID:10847682
- cpb (capping protein beta): cpb<4.18> (somatic clone) PMID:12529431
- Apc2 (Adenomatous polyposis coli 2): Apc2<g10> (embryonic stage 4, germline clone) PMID:16720878
